# polynucleotide 5' dephosphorylation

Organism: Caenorhabditis elegans
Source: Gene Ontology annotations
Aspect: biological process
Evidence codes: IDA direct assay

The process of removing one or more phosphate groups from the 5' end of a polynucleotide.

Genes annotated directly (1):
- cel-1 (mRNA guanylyltransferase): involved in, IDA PMID:9200605

Identifier: GO:0098507
Parent terms: is a nucleobase-containing compound metabolic process; is a dephosphorylation; is a macromolecule metabolic process
